Organism: Mus musculus
Source: miEAA, miRWalk GO mature

microRNAs (12):
- mmu-miR-101a-3p
- mmu-miR-122-5p
- mmu-miR-124-3p
- mmu-miR-142a-3p
- mmu-miR-195a-5p
- mmu-miR-30e-5p
- mmu-miR-362-5p
- mmu-miR-425-5p
- mmu-miR-433-3p
- mmu-miR-541-5p
- mmu-miR-7b-5p
- mmu-miR-96-5p

microRNA set: GO0048096 chromatin mediated maintenance of transcription
